Organism: Danio rerio
Source: Alliance of Genome Resources disease annotations
Evidence codes: IEA electronic annotation

Associated genes (17):
- abcb11a (ATP binding cassette subfamily B member 11a): implicated via orthology, IEA based on ABCB11 (Hsa)
- abcb11b (ATP binding cassette subfamily B member 11b): implicated via orthology, IEA based on ABCB11 (Hsa)
- abcb4 (ATP binding cassette subfamily B member 4): implicated via orthology, IEA based on ABCB4 (Hsa), Abcb4 (Mmu)
- atp8b1 (ATPase phospholipid transporting 8B1): implicated via orthology, IEA based on Atp8b1 (Mmu); IEA based on ATP8B1 (Hsa)
- cxcl8a (C-X-C motif chemokine ligand 8a): marker via orthology, IEA based on CXCL8 (Hsa)
- cxcl8b.1 (C-X-C motif chemokine ligand 8b, tandem duplicate 1): marker via orthology, IEA based on CXCL8 (Hsa)
- cxcl8b.3 (C-X-C motif chemokine ligand 8b, tandem duplicate 3): marker via orthology, IEA based on CXCL8 (Hsa)
- hsd3b7 (hydroxy-delta-5-steroid dehydrogenase, 3 beta- and steroid delta-isomerase): implicated via orthology, IEA based on HSD3B7 (Hsa)
- il17a/f1 (interleukin 17a/f1): marker via orthology, IEA based on Il17f (Rno)
- il17a/f3 (interleukin 17a/f3): marker via orthology, IEA based on Il17f (Rno)
- nr0b2b (nuclear receptor subfamily 0, group B, member 2b): marker via orthology, IEA based on Nr0b2 (Rno)
- nr1h4 (nuclear receptor subfamily 1, group H, member 4): implicated via orthology, IEA based on Nr1h4 (Rno)
- slc22a2 (solute carrier family 22 member 2): marker via orthology, IEA based on Slc22a1 (Rno), Slc22a2 (Rno)
- slc25a12 (solute carrier family 25 member 12): implicated via orthology, IEA based on AGC1 (Sce)
- slc25a18 (solute carrier family 25 member 18): implicated via orthology, IEA based on AGC1 (Sce)
- slc25a55a (solute carrier family 25 member 55a): implicated via orthology, IEA based on AGC1 (Sce)
- slc25a55b (solute carrier family 25 member 55b): implicated via orthology, IEA based on AGC1 (Sce)

Further genes annotated to more specific terms (110):
abca1a abca1b abcc2 agt alp3 alpi.1 alpi.2 amacr ca2 cahz ccl35.1 ccl35.2 ccn2a cd28 cd68 cdkn1a col1a1a col1a1b cpeb1a cpeb1b cpeb4a cpeb4b dag1 dnase1 dre-mir-21-1
dre-mir-21-2 entpd2a.1 entpd2a.2 entpd2b fas foxp3a foxp3b hamp hdac3 hhip hmox1a icam3 ifng1 ifng1r ifnlr1 il10 il10ra il12a il12rb1 il1b il6 jag1a jag1b jak2a jak2b
krt18a.1 krt18a.2 krt18b lbr lepa lepb lepr map3k14a mhc2daa mhc2dga mir223 mmp13b mmp2 mmp30 mmp9 msna muc2.1 myo5b nos2a nos2b notch2 nr3c1 nup62l pde5ab ppargc1a
pskh1 rela ren rhoaa rhoab rhoac rhoca rhocb rock2a rps6kb1a rps6kb1b sele sema7a si:busm1-194e12.8 slc51a slco1c1 slco1e1 sod2 stat4 tjp2a tjp2b tlr9 tnfa tnfb usp53b
utp4 vdra vdrb vegfaa vegfab vps33b zc3h12ab zfyve19 zgc:123107 zmp:0000001127

Disease: intrahepatic cholestasis
A cholestasis characterized by impairment of the bile flow caused by obstruction located in liver.
Identifier: DOID:1852
Synonyms: intrahepatic bile duct obstruction; Intrahepatic Biliary Stases; Intrahepatic Biliary Stasis; intrahepatic cholestases; neonatal intrahepatic cholestasis
Parent terms: is a cholestasis; is a liver disease
Child terms with annotated genes: progressive familial intrahepatic cholestasis (14); intrahepatic cholestasis of pregnancy (3); benign recurrent intrahepatic cholestasis (3); congenital bile acid synthesis defect 4 (1); primary biliary cholangitis (101); Alagille syndrome (3)
